# NCI-H1781

Organism: Homo sapiens
Source: Harmonizome dataset Klijn et al., Nat. Biotechnol., 2015 Cell Line Gene Expression Profiles
Set type: cell line
Association: gene-cell line associations by differential expression of gene across cell lines
Measurement: gene expression by RNA-seq

disease: adenocarcinoma; bronchoalveolar carcinoma (lung primary) (Cell Line Ontology, CLO_0008018)

High expression (891):
PPP2R3C, PSMA6, PRORP, SRP54, SNX6, MBIP, FAM177A1, BAZ1A, RALGAPA1, EAPP, BRMS1L, SCRIB, VAMP5, B3GNT7, MIR937, SLC60A1, CCNO, MROH6, LY6E, CFL2, PRKCH, TRPM4, GEMIN2, ACKR2, WDR97,
GSDMD, TRAPPC6B, TJP3, MCIDAS, SPTSSA, NFKBIA, SRSF9, LINC00674, ZC3H3, PIAS3, CALR, PDSS2, CTBP1-DT, PTK2, RNF10, FASN, MCCC1, LRRC14, FDPS, FBXO33, CRIP2, SHARPIN, CYB5A, SIX4, GCNT1,
LRRC24, DCAF11, ZNF623, DTX4, SLC51A, SEC23A, SREBF1, COQ6, MIDN, ARHGAP39, TMEM150A, TIGD5, ERG28, NECTIN4, ZFP41, ZNF7, PNN, PUF60, MAF1, VMO1, STX6, SRP54-AS1, TRAPPC9, GREP1, ZNF517,
HMGB3, ZNF467, FAM161B, ZNF707, RUSC1-AS1, MIA2, MANBA, ZNF839, LOC100288846, PPP1R16A, CRACR2B, SLC49A3, LOC100130027, RHPN1-AS1, ZSWIM4, COMMD5, PRKAB1, MUC4, SHMT1, EEF1D, TLE2, MIR9-3HG, WDR45B, RND1, SCD,
SACK1H, KAZALD1, CRIP1, NR2F6, MMP15, C1orf35, PLEKHG4B, THEM6, FBXO34, NYNRIN, BMF, GPAA1, PADI2, CADPS2, TNFSF13, RNF114, GRHL1, DNM3, PARP10, ZNF696, DCAF5, IRF2BPL, DTX2, NF1, SLC11A2,
PLXNB2, PDIA4, TRIM68, SLC33A2, RAB43, OAZ2, GFUS, FGFR3, SYNE2, SUOX, GALNT6, CHD8, SIX1, JRK, DNAJC5, IQANK1, ACOT2, CACNB1, ARHGEF19, ELF3, GET4, SLC26A11, ACSF2, TNRC18, TNFSF12-TNFSF13,
MVK, COX6A1, ATP2A2, RAB25, TMC6, MESP1, CPSF1, DTNB, ETV3, ZBTB42, PYCR3, SLC4A11, TMEM150C, HEXIM1, FLJ23867, SYNJ2BP-COX16, RAI1, ZNF16, HES1, GRAMD2B, CDC42BPB, ACAD8, LOC729737, PTPRU, MAP3K9,
STAT3, RHPN1, DBNDD1, RNF31, UROS, DAPK2, COX16, LOC100131373, TTC39B, ADAM15, TEAD3, APP, ENTPD3, ABCA7, PTPN13, SRD5A3, MIR939, NDRG2, ZFTRAF1, S100A14, WDR53, SACK1E, NPC2, SGSM2, SDC1,
PLXDC1, SLC15A2, RUNDC1, LOC100506354, GUSB, LRP10, RNF168, ECH1, TMEM129, PLD3, PYM1, EPHB4, TMEM65, PCTP, SRCIN1, CUEDC1, PDIA3P1, OTULINL, PACS2, INAVA, TOMM40L, MUC1, LOC93622, LINC00342, CDH26,
JDP2, PLEKHF1, MVD, NKIRAS2, PNPLA2, GK5, MUC20, SUSD6, C1orf53, PRSS27, ANKRD36C, WBP1, EGLN2, SLC39A9, RGL2, PDIA6, MOSPD3, VPS52, EPPK1, PBX2, DDAH2, ADIPOR1, GATC, ORMDL3, CHAD,
LRRC45, SCPEP1, TMED2, NTN1, ABCC6, CCDC88C, ACSL1, MSLN, CTBP1-AS, DHRS11, SLC44A4, MIR4709, ACP6, LAMP3, AKT1, RBM23, GLTP, ACSS2, TM9SF1, NR1I3, NEK8, PCGF2, LRATD2, TTC9, DIP2A,
ADCY9, CYB5R1, TRAFD1, YY1, PTPN3, MAPK15, GLI4, NDUFS6, PRSS8, CAPS, CLMN, SMIM5, ACACA, POR, HMGN3-AS1, SIPA1L3, MMAB, CAMK2G, BPHL, PLEKHH3, NRDE2, TCTN2, RAB3GAP1, ACOT1, LPIN2,
CRELD1, LOC100505666, TUBGCP5, LGALS3BP, MMUT, RAB4B-EGLN2, KRABD3, ICAM1, NT5C2, OTX1, XPR1, WIPI1, CLPTM1L, SPRING1, PLEKHG1, SNRPGP15, HOMEZ, TEDC1, TSTD1, CLDN4, ALG12, LGALS8-AS1, UPK2, TRIM39, NAPSA,
ASRGL1, NCOR2, MIA3, OTUD7B, BTBD9, RIT1, SPINT2, NECTIN2, WSB1, SLC39A7, HPX, CRLF1, LOC100131347, DHCR24, CRABP2, NUCKS1, PRRT3, C8orf33, NCBP2, LRCH4, ERBB3, ZBTB22, ZNF362, ARF1, S100A16,
SLC39A1, GLIPR2, AREL1, CP, ARPC1B, HNRNPUL1, CHRAC1, CHMP3, CRELD2, SLC45A4, RAB4A, LIPH, IARS2, RNASE4, SGSH, LOC100652972, ALDH6A1, TM7SF2, GGCX, LPCAT1, TJP2, DNAH10, RNF103-CHMP3, HEXIM2, MIR4728,
ARFGEF3, PGM2L1, ZNF155, DECR2, ENTPD5, KCNN4, ACOX1, LINC00235, DLX4, NDRG1, ATOSA, EPS8L2, FOXP4, MACROH2A2, DHX58, FRK, KIAA1217, BRF1, PMS2P9, UQCC2, ERBB2, DHCR7, MDK, SYNE4, SPINT1,
BBOF1, DISC1, MUC3B, TMEM185A, SGPL1, CMTM8, PGAP3, AHDC1, CTDSP2, LRFN3, HSPB1, YY1AP1, TMEM63A, APH1A, C17orf58, SOS2, CCDC149, CXCL16, DHTKD1, PTK7, TMEM53, LRIG1, PDIA3, ZNF512B, COQ5,
TRIM3, SLC31A1, NCBP2AS2, SNAP47, EOLA2, NUMB, SDHA, CNN2, SEMA3F, MANF, SLC37A1, PIK3R3, MIR4641, RPL8, USP39, MBOAT1, WNT4, ARRB2, ZFYVE19, MYO6, GAK, EFNA1, KHNYN, CERS4, EFR3A,
CREB3L2, ANG, RNF144B, SYNJ2BP, PLEKHH2, F11R, NT5C1B, TNS2, TOX4, PRPF40B, WFIKKN1, ITPKC, SERTAD3, SNAI3-AS1, CTBP1, FCGBP, PACS1, DNAH17, TMEM63B, ECI1, RHBDD2, SCNN1A, HCG25, CISD3, SLC4A8,
GLUL, GRAMD2A, SLC52A2, ITGA2B, SNRNP35, TRIP6, TMED10, CASKIN2, COASY, FBXW4, ZBTB7B, LGMN, EVPL, SNORA59A, LSS, SRD5A1, PSME2, TMUB2, NR3C2, CEP192, SPPL3, FOXO3, RALGAPA2, MOCS3, C8orf82,
MLLT6, RBSN, MYORG, ATP6V1C2, EPN3, EML4, MAGI3, OBSL1, GRB7, NBEA, CDK18, EXD2, BPNT1, OCEL1, STARD3, OXCT1, NOTCH3, ADM2, CYB561, RREB1, HERC6, ALDH2, ATP2C2, MUC3A, KDM5B,
ST3GAL5, PSCA, TSPAN3, FAM110A, UBXN7, BCL6, TMEM9, RECQL4, ADCK5, PXMP4, GOLM1, DOCK3, HMGCS1, TMEM205, DGAT1, SEPTIN9, TMBIM6, TMC5, IPO9, LOC100132287, TSNAX-DISC1, GCN1, RASD1, PIP4P1, MPP7,
IL17RD, APOE, PPP4R3A, LHPP, MNAT1, ZMYND8, LOC148709, ENSA, ATP1B1, SIVA1, HDGF, ABHD12, TOM1L2, LOC100129484, GOLGA5, FLII, DCST2, MED9, TONSL, RAB12, SLC16A13, INF2, IKZF4, SMG7, TMEM183A,
IRF9, SNRNP200, CYTH1, TMC4, ADGRV1, PPCDC, CHD3, NAT14, PAIP2B, FBXO28, RPS6KA2, EFNA4, FZD4, AP1G2, WDR20, TULP4, SLC35D4, BAIAP2-DT, SPAG4, JUP, MXD4, LTC4S, ZNF34, EXOC3-AS1, LOC100507656,
LOC100506411, MTA1, TMEM184A, IFI6, DCST1, ZFP36L1, IL17RC, AKAP10, C4orf36, HELZ2, ZNF385A, NSF, XRCC1, TRIM11, PRX, CGN, SPIRE2, GDPD3, TTC23L, NHERF2, MAPK3, NPTN, TCP11L2, SIDT1, KIFC2,
ZNF875, RAB40C, C2orf68, FBXL6, CCDC92, LRP11, AGO2, MIR3652, INO80B-WBP1, RAB2B, DDIT4, FUT2, FAM3A, KRABD2, GAA, CD9, RAPGEF5, ISCA2, OLMALINC, DNMT3A, LOC283335, LINC01547, TRIB3, PHF12, PTPRH,
SLFN5, CLDN7, SLC2A4RG, CA9, LGALS8, OCLN, DHX8, SLC25A29, TMEM50B, LAGE3, SLC50A1, ABCC4, SLC8B1, SH3BGRL2, HTR2B, ZNF219, KIAA0319L, PLAGL2, VAMP8, NUDT14, ZNF250, NCF2, BROX, SBK1, GNAS,
ATXN2, RNF181, DDX55, ENTREP3, SGPP2, TAB2, ZC3H11A, SPRED2, BCAM, FBXO45, TSPAN15, EZR, LOC100130093, CFAP45, PHF6, TEP1, SQLE, HSD17B7, FOXO6, GATD3, SLC38A12, CCHCR1, TMEM175, KDM6B, PFKFB2,
OGFOD3, PHF20L1, STPG3, LDAF1, ZFP64, KDM7A, ZNF815P, GGNBP2, LZTS3, CLBA1, ZNF687, DHX32, MTA3, ABHD11, DDR1, UBL4A, NACA4P, CREBBP, TFRC, CLINT1, CYC1, LIMK2, TRAF4, CABLES2, ZNF876P,
HSP90B3P, CFAP251, SLC39A4, NIPSNAP1, MTG2, SLC44A2, ARID4A, PTAFR, ZNF217, GGCT, LINC03040, PPP1R13B, SPATA2, PRCC, KLC4, TMEM116, AFDN, DYRK1B, MIEF2, MYO1D, DRC10, DDX23, ANPEP, ZNF672, PAK2,
INPP5B, CCDC6, JMJD4, NIPA2, FOXH1, RGL1, WHR1, DAP, ADSS1, RAB5B, ARHGAP44, EMP2, UBR5, SPTB, PYCR1, TSNARE1, RNF208, RAB26, MARS1, P4HB, LOC100129518, B3GALT4, PLPP2, KLHDC3, TAF5L,
BAZ2A, METTL25B, SERPINF2, LPIN1, WDR25, CLSTN3, DTX2P1-UPK3BP1-PMS2P11, CD24, TAPBP, FAM171A2, TET2, ARID1A, C6orf47, ZDHHC13, STK38, CCDC127, ZBED6, IL17RE, TSPAN6, ARHGAP27, C1RL, SIPA1L1, GCHFR, RABAC1, TDRKH,
YIPF3, MTMR3, TSPAN12, SPTLC2, MGST3, CACNA1I, SC5D, ILF2, CUL7, RNF139, ZNF732, TBX6, SSPOP, MAN2B2, YPEL2, ZNF252P, FUT8, CILK1, DOP1A, PRUNE1, CETN2, QPRT, CBLB, DNAJA4, PTK6,
LRRC37A4P, TENT4A, PALM, OS9, MRPL55, NDUFV2, SUCO, TEAD2, PIK3IP1, STPG3-AS1, VEZT, NEK9, LMO7, RIPOR3, GALNT12, TAFAZZIN, SYNJ1, GTPBP2, CASTOR1, SUPT16H, CAMK2N2, RIN3, WDR26, SKA2, ACAT2,
WARS1, CTNNBIP1, DIP2B, XIAP, DAAM1, EPS8L1, EIF2AK1, CHMP1B, LAMB2P1, GPD1L, PPL, HMGN3, SNX14, ZNF880, CPD, RUSC1, SAMTOR, SGMS1, R3HDM4, HID1, QSOX1, BRPF3, TMEM88, REPS2, FAM174A,
SMARCA4, CADM4, SLC19A2, C1orf198, LRSAM1, PDK2, RALBP1, PFKL, BCKDHA, ALDH4A1, STRN3, AIFM1, ARL8A, PIGG, RBBP9, SNTB1

Low expression (690):
SLC35B4, RPAP3, RECQL, ZNF143, PRKRA, THAP1, TRAF5, VDAC3, GOLGA7, ARID2, NFXL1, PYROXD1, YAF2, CCDC90B, SLC16A1, NUDCD1, STRAP, SLAIN2, ZC3H15, TEFM, LIPT1, GOLT1B, PPHLN1, COMMD8, ORMDL1,
SCAF11, PIP4P2, BAG2, DYRK4, WHAMMP3, NEK3, AVEN, SAT2, GFOD1, AP1S2, VPS37A, CST3, CHORDC1, TTL, RABEPK, UBE2K, PUS7L, METTL5, THG1L, PHF19, DNAH6, RASA3, SYNE3, SCARNA9, CD4,
LCMT1, BCS1L, PARP11, ATG12, SLC35D1, GPAT4, TMEM231, NIFK, ISCA1, POLK, TMEM33, JADE3, GLA, CFAP70, MYLK2, TRMT1, PINX1, FKBP1B, BAG4, EIF4A2, SLC15A4, KLB, SPDL1, RPS4X, OAF,
GTF2E2, GUF1, KCTD17, TRIM35, C12orf60, RP2, GSTM4, AGPAT4, MCPH1, SCLY, MFF, ADPRM, USP45, FNTA, SNORD1A, MSX1, NIFK-AS1, MYNN, YY2, SLC30A4, AP4E1, LETM2, SENP1, COPS5, CLK4,
RWDD3, MRPS22, RPAP2, MRPL32, UBE2Q2, PGM2, C9orf43, RPL11, PARVB, EIF3M, NAE1, ANAPC5, RPL9, LOC389765, DCUN1D4, ORC4, POLR1B, DENND10P1, NOCT, POFUT3, NPL, EIF3E, NCR3LG1, ERICH1, CCDC50,
SFXN1, ALG10, TM2D2, PSMA4, NADSYN1, GRSF1, GTF2H1, PEBP1, CDC16, GINS4, TTC23, TMLHE, CREBL2, RTCA, SIMC1, UBE2F-SCLY, INTS10, ZNF516, DCAF13P3, PSMD14, SNORA63, MRPL1, WBP11, ATXN7L1, FERRY3,
MAK16, SLC39A14, RIOK2, WDR19, TWF1, CNOT7, ARHGAP17, TPRA1, CCDC73, SLC30A9, RMP64, AP3M2, SLC5A4, G3BP1, MED7, MSANTD3-TMEFF1, TANGO2, C2orf69, TAF9, MRNIP, ZFAND1, COPS2, BLMH, BIN3, ERI1,
ASB8, ZRANB2-AS1, LSM1, DPH5, MSANTD3, EXOSC3, OLA1, PJA1, ZC3H8, BLOC1S6, FCRLB, MTMR7, TMEFF1, NHEJ1, DCAF4L1, SSB, WDR12, ZMIZ1, FSD1L, SNAPC2, TERF1, SUGP1, CDV3, LOC100506548, VOPP1,
DUSP7, RYR3, NOL8, USP33, AEBP2, CCDC136, OTUD6B, FBXO22, FBXO22-AS1, ESCO2, DNM1L, PREX1, NEU3, URM1, SNORD15B, BORCS5, RSL1D1, C1QL3, MRPL15, DCAF17, TRNP1, PLPBP, FASTKD1, DNAJC24, ELOF1, ARMC1,
PMS1, GAS6, SH3GLB1, PTENP1, RB1, KEAP1, KPNA6, AP2M1, NXF1, CRBN, ZNF488, FAM204A, RFC1, IGDCC4, ATP6V1B2, RAD52, SSR3, PEAR1, FANCB, MRRF, AP3M1, H4C3, TTI2, POLB, MRPL47,
KCNN1, NKX3-1, AKR1B1, PDS5A, FAM156A, RP9P, ZNF343, ARL14EP, BFAR, ADA, RNF170, PPP3CC, CLK1, RNASEH2C, HSPA8, P2RX6, SAAL1, MAPRE1, WDR75, LOC100506473, UTP11, NGEF, ARHGEF11, OGG1, LIAS,
ELOVL6, RBM41, DERA, DUOX1, DLEU1, LYPLA1, SLC36A1, ACOT7, KIF18A, PIBF1, KCTD9, PLEKHA8P1, ZFX, METTL8, CAMK1, DDHD2, MTMR6, GIN1, CHMP7, CAPZA2, ZPR1, SNORD14A, MOB4, HSPE1-MOB4, GXYLT1,
QNG1, RPS5, GTF3C3, RB1CC1, RAD17, NIF3L1, FLJ45513, KLHL42, TRNT1, ATG3, ST3GAL2, RANBP2, ZNF674-AS1, ZFP69, SH3BGRL, TYW3, SNPH, MMADHC, CUL4B, C7orf25, TIMM8A, PRECSIT, COMMD10, CIBAR1, CAVIN4,
PGBD4, LOC729162, INKA2, MT-TT, UBE2V2, FAT2, TFAP2E, BORCS7-ASMT, CBFB, MIR4469, RMDN1, EXOC1, ZNG1B, BEND7, PPID, KANSL1L, SNX15, SIRPA, ELP3, LOC730098, NOP58, UTP4, MITD1, ALG2, AP3S1,
FTL, TRMU, GNRH1, STRIP2, SAC3D1, LONRF1, NOC3L, RPF1, STC2, QTGAL, ARL5A, ZNF484, ASTE1, RBM45, UBASH3B, GYG1, SNORD103B, YBX1, C2CD5, PKIG, IMPA1, PBK, RGS16, AGPAT5, TMEM158,
DTWD1, TNKS, PKD2L2, IL12RB2, DNAJC25, CARS2, RNF113A, TMEM126A, KLHL21, RMRP, BOLA2B, NDUFA1, SLC25A46, ERVK3-1, CPNE3, CYFIP2, DCP1B, RPS13, SERBP1, ATP1B3, EBNA1BP2, CDCA2, TEX10, ZNF473, KYAT1,
POC5, PDCD7, FAM171A1, LINC00938, WDR5B, POP1, RPS24, ALG13, CD99, TMEM126B, NPIPA3, TBCK, ZBTB47, RUFY1, SEC61A2, XRCC4, STARD9, ATP6V1H, ATF2, ECPAS, GNAI2, MPHOSPH6, USP48, PAX6, ZNF639,
ATP5PB, RPP30, EIF2B3, MAP1LC3B, FLJ37201, APLN, FKTN, RABGGTB, EEF1A1, DENND5B, AIMP1, KAT5, LYL1, LSM10, INTS13, CARD8-AS1, SFR1, MSRA, LSM11, HSDL2, CCDC138, ENO2, RRP8, KCNC4, ASNSD1,
PLPP5, TMC3, PDPR, GLE1, OCIAD1, NEB, RPL23AP53, CLIP2, RBM4B, ANKRD13B, NSMAF, RPL13A, NUP35, TEKT4P2, CRADD, SRFBP1, EXOSC10, TAS2R14, LOC283922, CIP2A, CLP1, LOC643072, ZSCAN20, DRG1, PFKM,
RAB2A, YAE1, TOMM34, STX2, RAB11FIP5, CCDC112, NDUFAF4, ZRANB2, NGLY1, MCTS1, TXNDC9, BCAS2, RPL37A, LOC389906, CAPRIN2, MIR1248, MAP3K7CL, DPH2, ZNF674, RPS28, ATE1, SAMM50, CHM, OXTR, RPL35A,
VAC14-AS1, NSD3, USP15, AEN, AASDHPPT, AGO3, HAPLN3, WHAMMP1, TYW5, ZRSR2, STAG1, TRPM7, P2RX5, BAX, COL6A1, FAM216A, MTFMT, KLHL15, UIMC1, SUGT1, LYRM1, MOCS2, UBR3, CSTPP1, SMIM12,
ZNF271P, EMC2, KIAA1549L, OTUD3, VPS33A, TMEM121B, AOX1, ZNF300, RPS27L, GEM, SNORA81, IFI27L2, ALKBH8, ZBTB26, FASTKD2, SNORD14C, PLEKHA3, DPY19L2P2, SNORD139, GGH, CLMB, ANKRD42, ADGRG2, ERI2, YTHDF3,
EYA3, PLCL2, MAP6D1, NBPF15, LOC286437, RCN1, WRN, ASH2L, FYTTD1, LOC100506136, SHBG, EIF2S3, TRAPPC2, SLC27A4, COL2A1, SCARF2, SHOC2, TMEM106A, CAPRIN1, SCO1, TCEAL3, ANKAR, MKRN2, HGSNAT, CCDC62,
DDX10, RPL5, PPIL3, GLS, MAT2B, SNORA4, NKD1, LRFN4, VPS4A, MTSS1, ZC3H14, ZNF37A, PPP2R3A, GRAMD1B, GCSH, LEPROTL1, NOP16, ELF4, REEP2, LOC100288162, PTPRM, RPE, MPHOSPH9, KLHL3, WDR47,
ACSM3, RPL39, HSPA12A, ZCRB1, OTUD6B-AS1, LOC100508408, PSTPIP2, RPL36A, ZNF765, LOC728323, PHTF1, UBFD1, RPL7A, CSF1R, CEBPZOS, NPM1, STK4, STAT5B, ANO6, C8orf44, TCEAL8, GCNA, TXLNG, C3orf38, ETHE1,
BORCS7, EFHD2, SLC38A2, NUDT12, CD44, RASSF4, LOC220729, POLQ, PSME3IP1, DCHS1, SLC35A5, C11orf68, STK10, REEP1, PVT1, CTU1, AKAP5, ODF2, TSHZ1, ZNG1E, CWC22, ICA1L, SBSPON, SGO2, ARL10,
YTHDC2, AP4B1-AS1, TAF9B, ZFC3H1, MROH7-TTC4, PRDX2, IFI16, PAICS, BIVM, SNORD89, ATG4C, SNX2, GEMIN5, RPL32, MSN, LOC389831, ZWILCH, PIN4, ALMS1P1, C12orf75, IMP4, RPGRIP1L, SCARNA2, FAAHP1, LRP4,
R3HCC1, ORC6, MIR423, LARP1B, ODC1, NKAIN1, KIRREL1, FXR1, NOAZFP, TRA2B, METTL22, CCDC77, FZD7, MED17
